Structure: adult fruitless aIP2 neuron
Species: Drosophila melanogaster
Database: Alliance of Genome Resources curated wild-type expression
Description: Adult fruitless neuron with its cell body located in the ventral region of the anterior ventrolateral protocerebrum (Yu et al., 2010).
Identifier: FBbt:00110545
Synonyms: fru-aIP2
Parent terms: is a supraesophageal ganglion neuron; is a fruitless expressing neuron; is a adult CNS neuron

Genes expressed here (1):
- fru (fruitless): (adult stage, immunohistochemistry) PMID:24440391
